Set: DSCC1
Species: Homo sapiens
Database: Enrichr library BioPlex 2017
Set type: proteins that physically interact with the named protein or belong to its complex
Resource: http://bioplex.hms.harvard.edu/

Genes (15):
- SLC22A23 (solute carrier family 22 member 23)
- TAF8 (TATA-box binding protein associated factor 8)
- RFC4 (replication factor C subunit 4)
- CDIPT (CDP-diacylglycerol--inositol 3-phosphatidyltransferase)
- PLPPR2 (phospholipid phosphatase related 2)
- SLC35G2 (solute carrier family 35 member G2)
- CPNE5 (copine 5)
- CHTF8 (chromosome transmission fidelity factor 8)
- P4HA2 (prolyl 4-hydroxylase subunit alpha 2)
- GTF2F1 (general transcription factor IIF subunit 1)
- F9 (coagulation factor IX)
- RFC2 (replication factor C subunit 2)
- CHTF18 (chromosome transmission fidelity factor 18)
- RFC3 (replication factor C subunit 3)
- RFC5 (replication factor C subunit 5)
